Organism: Homo sapiens
Source: Gene Ontology annotations
Aspect: molecular function
Evidence codes: EXP inferred from experiment; IEA electronic annotation

Genes annotated directly (1):
- MDH1 (malate dehydrogenase 1): enables, EXP PMID:3052244; IEA

GO term: (2R)-hydroxyphenylpyruvate reductase [NAD(P)H] activity
Catalysis of the reaction: (2R)-2-hydroxy-3-(4-hydroxyphenyl)propanoate + NAD(P)+ = 3-(4-hydroxyphenyl)pyruvate + NAD(P)H + H+.
Identifier: GO:0047995
Parent terms: is a (2R)-2-hydroxyacid dehydrogenase (NAD+) activity
